microRNA set: negative regulation of interleukin-1 beta production (GO:0032691)
Species: Homo sapiens
Database: miEAA, GO Annotations mature

microRNAs (14):
- hsa-miR-101-3p
- hsa-miR-181d-5p
- hsa-miR-488-3p
- hsa-miR-132-3p
- hsa-miR-766-3p
- hsa-miR-877-3p
- hsa-miR-98-5p
- hsa-miR-708-5p
- hsa-miR-195-5p
- hsa-miR-132-5p
- hsa-miR-920
- hsa-miR-181a-5p
- hsa-miR-27b-5p
- hsa-miR-204-5p
